# eosinophilia-myalgia syndrome

Organism: Rattus norvegicus
Source: Rat Genome Database disease ontology annotations
Evidence codes: ISO sequence orthology

A hypereosinophilic syndrome that is characterized by subacute onset of myalgias and peripheral eosinophilia, followed by chronic neuropathy and skin induration.

Genes annotated directly (2):
- RT1-Ba (RT1 class II, locus Ba): ISO from CTD PMID:19790128
- RT1-Db1 (RT1 class II, locus Db1): ISO from CTD PMID:19790128

Identifier: DOID:998
Synonyms: eosinophilia-myalgia syndromes; L-tryptophan-related eosinophilia-myalgia syndrome
Parent terms: is a muscular disease; is a hypereosinophilic syndrome
